Organism: Caenorhabditis elegans
Source: Gene Ontology annotations
Aspect: biological process
Evidence codes: IBA biological aspect of ancestor; IDA direct assay

Genes annotated directly (2):
- ndx-3 (Nudix hydrolase 3): involved in, IBA
- ndx-8: involved in, IDA PMID:11943069; IBA

GO term: coenzyme A catabolic process
The chemical reactions and pathways resulting in the breakdown of coenzyme A, 3'-phosphoadenosine-(5')diphospho(4')pantatheine, an acyl carrier in many acylation and acyl-transfer reactions in which the intermediate is a thiol ester.
Identifier: GO:0015938
Synonyms: CoA catabolism; coenzyme A breakdown; coenzyme A catabolism; coenzyme A degradation
Parent terms: is a coenzyme A metabolic process; is a sulfur compound catabolic process; is a purine-containing compound catabolic process; is a nucleoside phosphate catabolic process
